GO term: porin activity
Species: Gallus gallus
Database: Gene Ontology annotations
Description: Enables the transfer of substances, sized less than 1000 Da, from one side of a membrane to the other. The transmembrane portions of porins consist exclusively of beta-strands which form a beta-barrel. They are found in the outer membranes of Gram-negative bacteria, mitochondria, plastids and possibly acid-fast Gram-positive bacteria.
Identifier: GO:0015288
Synonyms: porin
Parent terms: is a wide pore channel activity
Aspect: molecular function
Evidence codes: IEA electronic annotation

Genes annotated directly (1):
- BAK1 (BCL2 antagonist/killer 1): enables, IEA
